# Self-limited infantile epilepsy

Organism: Homo sapiens
Source: Orphanet rare diseases and associated genes

A rare genetic epilepsy syndrome characterized by repeated brief focal seizures occurring between 3 and 20 months of age, typically peaking around 6 months.

Associated genes (5):
- KCNQ2 (potassium voltage-gated channel subfamily Q member 2): disease-causing germline mutation(s)
- KCNQ3 (potassium voltage-gated channel subfamily Q member 3): disease-causing germline mutation(s), PMID:23360469
- PRRT2 (proline rich transmembrane protein 2): disease-causing germline mutation(s), PMID:22243967 PMID:22399141 PMID:22623405
- SCN2A (sodium voltage-gated channel alpha subunit 2): disease-causing germline mutation(s), PMID:23360469
- SCN8A (sodium voltage-gated channel alpha subunit 8): disease-causing germline mutation(s) (gain of function), PMID:26677014

Identifier: ORPHA:306
Parent terms: is a Neurological channelopathy of the central nervous system due to a genetic sodium channel defect; is a Neurological channelopathy of the central nervous system due to a genetic potassium channel defect; is a Neonatal/infantile-onset epilepsy syndrome; is a Idiopathic or cryptogenic familial epilepsy syndrome with identified loci/genes
